Organism: Mus musculus
Source: Gene Ontology annotations
Aspect: biological process
Evidence codes: IBA biological aspect of ancestor; IDA direct assay; IEA electronic annotation; IMP mutant phenotype; ISO sequence orthology; ISS sequence or structural similarity

Genes annotated directly (7):
- Bcl2l1 (BCL2-like 1): acts upstream of or within, IDA PMID:15231831
- Htr1b (5-hydroxytryptamine (serotonin) receptor 1B): involved in, ISS; IEA; ISO
- Mdm2 (MDM2 proto-oncogene): involved in, IEA
- Ppp1r1b (protein phosphatase 1, regulatory inhibitor subunit 1B): involved in, IBA
- Rad51 (RAD51 recombinase): acts upstream of or within, IMP PMID:22778135
- Star (steroidogenic acute regulatory protein): involved in, IEA
- Trpv1 (transient receptor potential cation channel, subfamily V, member 1): involved in, ISS; ISO

Further genes annotated to more specific terms (33):
Ccna2, Casq2, Tmem38b, Blm, Recql5, Comt, Ryr1, Fancb, Ryr3, Casp3, Selenon, Crh, Casp7, Crhbp, Slc8a1, Gstm7, Slc1a3, Ryr2, Slc1a1, Cpe, Ehmt2, Oprm1, Tgm2, Ppp1r9b, Spidr,
Casp6, Slc1a2, Adcy8, Tmem38a, Mecp2, Cacna1s, Trpa1, Nedd8

GO term: cellular response to alkaloid
Any process that results in a change in state or activity of a cell (in terms of movement, secretion, enzyme production, gene expression, etc.) as a result of an alkaloid stimulus. Alkaloids are a large group of nitrogenous substances found in naturally in plants, many of which have extracts that are pharmacologically active.
Identifier: GO:0071312
Parent terms: is a response to alkaloid; is a cellular response to nitrogen compound
Child terms with annotated genes: cellular response to caffeine (11); cellular response to cocaine (10); cellular response to isoquinoline alkaloid (4); cellular response to staurosporine (4); cellular response to camptothecin (6)
